Gene set: Melanoma
Species: Homo sapiens
Database: Harmonizome dataset DisGeNET Gene-Disease Associations
Description: A malignant neoplasm derived from cells that are capable of forming melanin, which may occur in the skin of any part of the body, in the eye, or, rarely, in the mucous membranes of the genitalia, anus, oral cavity, or other sites. It occurs mostly in adults and may originate de novo or from a pigmented nevus or malignant lentigo. Melanomas frequently metastasize widely, and the regional lymph nodes, liver, lungs, and brain are likely to be involved. The incidence of malignant skin melanomas is rising rapidly in all parts of the world. (Stedman, 25th ed; from Rook et al., Textbook of Dermatology, 4th ed, p2445). A malignant, usually aggressive tumor composed of atypical, neoplastic melanocytes. Most often, melanomas arise in the skin (cutaneous melanomas) and include the following histologic subtypes: superficial spreading melanoma, nodular melanoma, acral lentiginous melanoma, and lentigo maligna melanoma. Cutaneous melanomas may arise from acquired or congenital melanocytic or dysplastic nevi. Melanomas may also arise in other anatomic sites including the gastrointestinal system, eye, urinary tract, and reproductive system. Melanomas frequently metastasize to lymph nodes, liver, lungs, and brain. (Experimental Factor Ontology, EFO_0000756)
Link: https://www.disgenet.org/browser/0/1/0/C0730308
Set type: disease
Association: gene-disease associations curated from genetic association studies
Measurement: genetic association by data aggregation from genome-wide association and other genetic association studies

Genes (2827):
LMTK3, CYP2D6, GFRA1, SLC16A3, EZH2, MC1R, MCTS1, PDCD1LG2, S100A6, IL12B, CSNK1A1, NLRP2, FGF13, LAMTOR5, SDHB, KRT20, FANCD2, LCP1, LGALS7, TNFRSF9, ADH7, AQP9, ADAMTS20, TNFRSF10B, WNT3,
RANBP2, HOXC11, MAPK12, SOAT1, CELF1, IFNG, PRKAA2, SS18L1, YAP1, ADRA1D, SEMA5A, SLC12A9, RTN3, AGRP, MOK, ASS1, APOE, MTDH, SLC45A2, ITGA10, NEK9, LSAMP, ACP5, CD163L1, CXCL8,
OPN1MW, NEU3, PAX3, ROPN1B, PEX3, TSPYL4, S100A8, KL, COMP, NGFR, PLP2, GZMB, RAD51D, VHL, ATG10, TFAM, CYP19A1, VSX2, XPO5, CHL1, GAB1, ITK, SETD2, NMT1, IL2RG,
KAT8, PPP6C, MSMB, IFNAR1, EIF3I, MAP1LC3B, EWSR1, LAMTOR1, GRAP2, PDPN, KCNK9, GDNF, CCL20, CRYBG1, TNFSF10, EIF2S2, CRMP1, ART3, UTRN, CST8, NXF1, PLAUR, DDAH2, NAT10, SBF1,
HTRA1, DNLZ, FBXO11, DMBT1, NME2, ST6GALNAC2, MAVS, MAGT1, ACKR2, GOLPH3, KCNN3, DBT, MAGEA12, PGR, NT5E, MYO7A, DNASE1, PI3, ADRA1A, RRM2, TDG, CLOCK, CAPN3, NLRC4, SETDB2,
HADHB, B2M, IL12A, CAPN1, LXN, MRPL19, CCDC63, PCBP4, AGFG2, SOD2, TKTL1, STMN1, IL2, IL1RAPL1, UQCRFS1, PIWIL3, CXCL2, SDC4, ECHDC1, TCF7L2, ST8SIA1, VDR, F2RL2, EGFR, ATRAID,
GTF2H1, RPP38, IL2RB, LOC102724197, CA2, HSPB2, DNMT3B, IRF3, SCLY, PTPRO, C5AR2, ADAM9, DBF4, MALT1, TGFBR2, SIL1, EPHA4, RARA, TNMD, STS, FOXQ1, CTAG1B, SLC35G2, ANGPT2, PPP1R13L,
NPM2, XPC, SOCS1, C11orf68, MCHR2, COL17A1, CTAG2, LEP, PAG1, SMAD7, PYCR2, SLC15A2, MMP26, PTK7, VCP, IL17RB, PRKCI, TNNC1, CISH, RMI1, KANK2, RPL36A, DUSP6, TCL1B, ATG7,
ENPEP, MAU2, SIGLEC7, MAPK3, EPHA3, BMP4, CDK6, RUNX2, TYRP1, TIMELESS, GHRH, JUNB, LOC102724428, CCL11, PIGU, CLPTM1L, WDR11, RBM14, TRIM44, GNAQ, ITGA2, CUBN, SIAH1, CLN3, RNASEL,
MUTYH, MAP3K1, SPINT1, SCT, VWF, GTF2H4, SDC2, CRYBA1, PML, SIRT1, FZD4, IRF4, SLAMF6, PAWR, RASA2, FSTL1, HDAC11, ZNF654, MTAP, NPR1, F9, SNAI1, LGR6, FAH, KDM4A,
CH25H, PECAM1, KIF7, STAT1, KIR2DL1, APCDD1, ICOSLG, GNS, AKR1B10, KDM6B, ACHE, CCN2, SPINT2, VEPH1, MAP2K3, EDIL3, USP7, FGFR1, SLAMF9, RALGDS, TUBA1B, GJB2, WDR1, TERF2IP, ITPR3,
GPC6, HMGA2, RASSF1, SOX10, GAS6, GPHA2, PMAIP1, FGF4, TFCP2, MB, SF3B1, PSMB9, ADAM17, AFAP1L2, CR1, TRAF2, SERPINB5, TRPV1, PAX2, STIP1, KCNH4, ELAVL2, PRDX5, CEACAM5, CEACAM1,
PRKCE, GNA12, CUL3, HOXB9, BCL2, CDK1, STAT2, EP300, FLOT2, ANKK1, BMPR2, KIT, CDKN1A, PPIP5K1, HSPG2, ACTN4, USP14, HMGCS1, FLG, PDGFA, CCN3, CERS2, GRM1, SFRP1, LAMP1,
PALLD, IRAK1, GPX1, ZFP36, MAPK1, MAGED4B, SLFN5, PLG, PRRT2, SLIT3, STK11, WDR74, SIK1, ELANE, PTHLH, CTSS, CRK, ITPR1, IRF7, CCK, CCL4L1, PDGFRA, EIF2B4, MRPL40, GGPS1,
PSMD3, RAB8A, CHD5, TYK2, EIF4G2, CALM1, HPSE, BIK, DNAJB6, CAMK2B, DECR1, DNMT3A, ETV1, SUPT20H, BCR, MAGEA1, NQO2, IFNA5, SLC25A16, SYNE1, HDAC3, PDE4C, FBXW4, TJP1, LOXL4,
PTGDS, HSPB8, NEDD8, NOTCH3, MUL1, RPS6KA3, BMP6, TNFRSF1B, CXCL5, FUT8, ILKAP, EDN3, FLNB, TMPRSS13, RNF123, NPC2, MKI67, GSDME, BIN1, TRH, EFNA1, LEF1, ELK4, SPATA2, PSG2,
SLC38A2, FMNL2, TRPM7, CYP1B1, ARSB, ALOX15, ARAF, FES, IRS1, RNF125, CETN1, TMEM178B, DST, IL9R, KAT5, WNT2B, C1QB, SAGE1, ATF3, LAMC2, MIF, CAB39, ACSS1, SLC17A5, WT1,
DNAJB4, CD63, SHOC2, NCAM1, ETV5, BBC3, GJB6, HSPA4, RNF43, FKBP4, CCR9, CD44, ANXA6, PIAS4, FOLH1, PTPN6, RIN1, EPCAM, RTEL1, BCL2L2-PABPN1, BCL2L2, CDCA2, EPHA1, EIF2AK3, SIGLEC1,
PRSS55, BGN, SMS, SCD, PCSK7, CADM1, EXO1, NUCLEOLIN, ROR1, CSF1, RUNX1, FADD, TNFSF11, TBX2, ANKRD11, ASAH1, FOXA2, NEO1, IL10, MPG, ALPI, TP73, NLRP3, SEC14L2, CCNF,
SLC52A1, KLLN, AKT2, ATF2, LIPA, MOS, CD19, CACUL1, APC, BIRC7, ZAR1, MDM2, CRIPTO3, SPAM1, ARR3, LRIG1, TNFRSF10A, HRH2, CD276, PRSS1, MRTFA, NFKBIE, ULBP2, CD226, SPPL2A,
USF1, CASP7, DDIT4L, SERPINB4, CCL3, CLTC, TPM1, ANG, PSEN2, SOD1, CDH5, SARS1, BRMS1, GOPC, CBS, CXCL12, MTPAP, TIMM8A, SRC, CXCL9, LAMB2, COL2A1, TRPC3, RNH1, ADAR,
HDAC2, RING1, ERRFI1, RASEF, CHUK, PPARGC1B, BAK1, RMDN3, C5, C16orf96, LAMB3, ASIP, CCNB1, POU3F2, POLE, SSX5, RAPGEF3, CRP, GGTLC3, OR51E2, IFNB1, CCL27, PPP1R14B, ZEB2, SSX1,
PAX6, EDA, ABCB5, ATR, RAD50, EBF1, COX6C, SERPINF1, DKK1, SELPLG, CSPG4, TRAPPC2L, DDR2, TLR9, BATF3, DUSP14, SDHD, IRF1, MYH10, TLE3, EIF2B2, EGF, SERPINB1, RAD51, BPIFA3,
RAP2B, MYH7B, ERVW-1, SLCO6A1, IL33, GNRH1, NAV2, USP39, MUC13, SEMA3A, RPS3, MDK, EIF4G1, CTCF, IGFBP3, RPS2, RARB, CBLIF, TNFRSF4, PKD1, ALDH18A1, DGKA, CAMLG, PGK1, FOSL1,
FERMT3, DYRK1A, IMMP1L, PGF, TYMS, MYO1B, GLS, LEPR, KRT18, PPIA, ENO2, MAP2K7, MAGEA2, ACER3, ATP7A, CTSL, MLKL, ADAM10, RSF1, SYK, CCDC80, APOH, PSIP1, MIA, MAG,
AP2A1, IL13RA2, GINS2, TFF3, NMI, DAXX, TAC1, CDK8, CASP10, VSIR, KLHL1, TLR2, KIF18B, ABL1, RIPK3, SYT1, ING2, PRKG1, LRP2, IMMT, PTPRK, STAT5B, ATF1, PIDD1, NUDT1,
PRKAB1, CTNNAL1, LIFR, HHAT, S100A13, RNF2, JAK3, PEPD, SLC35A4, TGFB1, DICER1, ERCC2, PTPRJ, DLL1, PRSS23, CCN1, PTPRU, CD28, SIGLEC9, NUMB, SFN, CERS6, TAP1, PRKAA1, YARS1,
CXCR4, POLR2A, DIABLO, CCN4, KCNH5, TSPO, FGF1, COL1A2, SLITRK1, GRN, FAM20C, WIPI1, ABCB6, TRPM8, XRCC1, SLC2A4RG, STAG2, S100A2, ITGB1, LRPPRC, DDB2, RECQL4, FOSB, PHF20, RACK1,
AMACR, KCNMA1, PDPK1, IQCH, TFAP2A, CPQ, AMIGO2, HLA-DPB1, NOP14, FFAR1, PDXP, FOXP1, RHCE, SLC9A1, TAFAZZIN, GADD45A, KLRC1, PARK7, BMI1, HSP90B1, CRIPTO, FAM3C, ZNF197, FDPS, F2RL1,
POT1, TXNRD1, LRAT, IL1B, CDK5RAP1, SYNE2, PTBP2, EPB41, CXADR, MYH6, FOXD3, RTL1, FRZB, LOXL3, TPD52, LRRC32, PCGF2, PDE5A, ARG1, PIK3CA, PRKCA, PIN1, STING1, RPS27, CRH,
PUDP, PDLIM7, CASP1, GCNT3, SCRT1, PIK3CG, RMDN2, TP53INP1, RASSF6, ZNHIT2, APP, CCL14, BLM, EPO, NOVA1, EIF1AD, WWTR1, LRBA, CDCA8, CD36, JMJD6, HLA-DQA1, PBK, NUAK2, MIA2,
DRG1, SPANXB1, NTF3, SDF4, ACKR3, TNC, RHAG, BRD4, CD1D, ALDH7A1, STAB1, MSI1, TP53I3, ABCC2, PDGFD, CRTC1, CRABP2, FDFT1, UCN, SP1, NF1, MARCKSL1, PCSK1, KLF4, XBP1,
RASGRF1, RABGEF1, MYOF, PTEN, RNF5, STAP2, NCK2, CLTA, CDK4, IMP3, DCT, PLEKHM2, VWA5A, ATF6, AIM2, ST13, CRISP2, SLC25A25, TRIT1, SOX2, STAT3, DCTN2, RIGI, CCNC, PLXNC1,
HLA-DRB4, MAPK9, PRKCB, DNMT1, A2M, ROBO1, CRY1, EIF3F, NEDD4, RAB40B, P3H2, C9orf72, PARVA, NRCAM, MGMT, WSB2, LDLR, GAGE2C, IL6R, IL11, GNA11, CCL18, GATA4, DRAP1, MCOLN1,
GBP1, GSK3B, CDH13, TPPP2, ANGPTL2, TGFBR1, MICB, BMAL1, RAPGEF4, BRCA2, GNMT, FANCA, HLA-G, B3GAT1, GATA2, TGM2, CNTRL, PNP, HK1, SLC52A2, WNT5A, KITLG, SESN2, GGCT, CYLD,
BCL10, GOLM1, CYP2R1, DCTN4, CGA, CTC1, UBR4, HLA-DRB1, TMEM132B, HSF1, EGLN1, MZF1, AEBP1, CHRNA4, SEPTIN4, BARD1, SLC39A12, TSC1, PTAFR, MVP, CIITA, OS9, CPOX, P2RY4, RYBP,
WFDC1, PRKDC, TINF2, GOLGA4, ING1, BIRC3, MCAT, ADIPOQ, ARHGAP45, XAF1, ESRP1, ARHGEF7, PRKCZ, UBE2A, TRPV3, S100A9, AIMP1, TOP2A, FGF3, OXER1, CDC5L, ISG20, USP5, PLD1, CCL5,
SHARPIN, ERCC5, DCTN6, NELL1, P2RY13, ALPP, HLA-B, HLA-C, GLI2, EPHB6, KLHDC2, SRRM2, TBPL1, BPTF, SFRP2, SULT4A1, LIF, NSMAF, KLF9, CTHRC1, AGFG1, ADA, LCK, SERPINE1, NUF2,
ARHGEF2, CST3, DUSP1, SLC26A1, RFX6, RAC2, MAML1, PDE1C, ACTB, HSD17B12, DBNDD1, TAP2, CCL4, CDC50B, GNA13, CDCA4, CPA4, EGFL7, CALM2, CTAGE1, CDKN3, SSTR4, CYP2E1, CCL21, USP8,
SMAD3, SEMA7A, ITGA5, MAPK8IP2, SLC7A11, IL9, GIPC2, GHRHR, GIT1, CDK7, RAB22A, CDK5, RAF1, PRKAR1A, UGT8, MGAT5, RHEB, NR2C2, NRF1, GBE1, CSTA, S100A10, KIR2DS4, CDKN1B, SSX2B,
PODXL, PFKFB4, LYPD5, BRS3, AGTR1, EDNRB, PDGFRB, IFNA2, VEGFD, ACAD10, FGFR4, IRF2, KIF15, HCLS1, HSP90AB1, ADAMTS18, ST3GAL4, TIMP3, ESPN, FPR2, FUT1, SLC16A4, CNR1, PROS1, MS4A1,
CD74, PFKFB2, CSK, PSME3, HS2ST1, ACVR1, EIF2B1, TAS2R60, IRF6, AXL, KRT7, ADORA2B, VTCN1, ITGA9, SLC6A11, LIG4, DCP1A, SLC1A2, KIF5B, RAB38, RNASET2, MTNR1B, CHEK1, REG1A, LTF,
DEPDC1B, CEACAM7, NPNT, RAI1, SART3, PHGDH, SCAMP3, PKD2L1, TFEB, TUBB3, KRIT1, MYO5A, IL17A, NRG1, APBB1IP, PDE8A, CISD3, PCK2, RPL17-C18orf32, PIWIL4, IL24, CD22, CPT1A, SPANXA2, ATP2C1,
NTN1, SYN1, WRN, MGLL, RGS4, CP, FASLG, HPR, DDR1, MAGEB2, ABCA12, IL15, TOP3A, RAB27A, RORA, MSH2, PTK2B, NODAL, ATP13A2, KHDRBS1, SELE, PXDN, SLC25A45, STIM1, TNFRSF10D,
RBL2, PPP1R2C, THBD, ARNT, RAX, ABCD1, NUAK1, UCP2, RBM14-RBM4, NID1, EIF4E, DNER, MELK, APAF1, RCAN1, TERF1, PRDM2, IGF2BP1, LGALS1, PKP3, CPT1C, MSH6, PTX3, SDHA, KMT2A,
IL6, LIMD2, CTCFL, PARP1, ESR2, HMGB2, SAT2, MYDGF, LASP1, COIL, HSPA8, MAGEE1, NAMPT, IFIT2, LOX, ALK, CCND3, SLC2A3, IL17D, CD248, JAK1, CNGB1, CD200, PDCD6IP, BMP1,
IL19, TNFRSF8, FCGR3A, ABCB1, COL4A1, AKAP9, RNASE3, CLEC14A, GRM3, SERPINB9, HRAS, PIR, NTRK3, ITGB3, L1CAM, ABCC1, CCL4L2, HTR2B, NOG, ALOX5, TRIM13, BMP7, MAGEA4, NRN1, MITF,
HIKESHI, NR5A2, GH1, FZD3, MAFK, LTBP3, SCO2, LRP1, SELENBP1, EIF5A2, MRPL41, CAST, TEAD4, IL18R1, SERPINB2, RPAIN, TGFB2, ZIC5, HSPA1B, CDKN2C, TRIB2, AZIN2, DDX41, DENND2D, CDCA5,
ASXL3, HDAC9, KLF6, KDM7A, ELN, SNCA, HDAC6, INPP5K, STN1, TPI1, SLURP1, ETS1, DHODH, RPS19, RNF19A, PMEL, MAGEB1, CD207, IDO1, TSC22D3, VTN, FTO, GAGE2B, IGSF8, SPP1,
RRAD, ATG16L1, MET, SLC38A7, TNFSF9, MFN1, TCF4, XRCC5, GAGE2A, MC4R, TTC4, ANPEP, GPX4, DGUOK, MFGE8, TTN, AIMP2, SMIM10, SHC4, RB1, SH2B3, INPP4B, MAP3K14, DOT1L, FBXW7,
ANKRD36B, ODAM, DSP, DRG2, RAB7B, PSMC5, IL2RA, HGF, CYBB, NOTCH1, HLA-DQB1, SEM1, ZNF831, NTN4, PLA2G6, USP4, PREX1, SPG7, PPP1R15A, RBMS3, ID4, ADRB2, SNAI3, CTSC, DSTN,
CTNNB1, MSC, ASCC1, SDHC, PAQR3, CALR, KRT16, SAFB, P2RX7, IL37, WIF1, PARD3, XAGE1B, AGAP3, HGFAC, GALNT14, PKM, SARDH, IL4, COX5A, ANGPTL7, PLP1, CDH1, PIM1, HSF5,
ABCG1, TCEA1, HOXB7, LYPLA2, PBX1, PNO1, SMR3B, MAGED4, SKI, CXXC5, CSAD, DNM1L, ZNF484, RPS6KB1, WDHD1, LTBP4, PTGS1, TGFB3, MX2, ENG, FFAR4, DMD, ABCA1, AMPH, CDK16,
PDGFC, KDM4C, ITGAX, BCL2A1, NPAP1, NRDE2, ADRB3, GRIK4, SYCE1L, EEF1E1, MARCHF1, SIAH2, CCL8, CDKAL1, IL4I1, DRD1, PTGES, FIS1, BATF2, AKT3, TPT1, IKBKG, CSNK2A1, DCLRE1C, DNASE1L3,
PDE2A, SRPK1, MAGEA10, RASSF10, NR1I3, FLNA, NLK, POLD1, IL7, INPP5E, TF, IRF5, DPH3, POMC, TOP1, F10, NOTCH4, GLT8D1, MSX2, CD6, PTBP1, ACSL3, PHIP, IL3, MDH2,
SARS2, LMTK1, MGP, CREB1, SLN, SNAI2, LGALS9, XPO1, ARHGEF17, ARHGAP35, SSX4B, MMP9, ATG5, CLU, NOLC1, P4HA3, EPHA2, E2F3, ASAP1, SGSM3, TRIM16, KISS1R, IL27RA, SHB, DLK1,
G6PD, ATF4, MDM4, ABCG2, TRIM27, IL1A, ZEB1, KIR3DL1, ERCC4, UBE2I, LBR, EML4, REG3A, OPRPN, YIPF2, EIF4EBP1, THOC2, CDK10, ENPP1, FAP, TAT, SLC5A5, TNFRSF11B, CD86, SRL,
DCAF1, FABP7, TFG, IGFBP7, TP53, CYP2B6, PTTG1, SLC5A2, PRNP, CLEC1B, GSR, SLC2A2, XAGE1A, GPLD1, VGLL2, HAS2, ROBO3, LPAR2, PPP1R1A, CIP2A, HSPH1, PKP1, TYRO3, PHB1, FBN1,
CREBBP, RAB9A, HOXD3, OPN1LW, METAP2, RGS1, SMARCA2, PIK3C3, GCNT2, CRACD, GAB2, PVR, MGRN1, UCHL1, CDK13, SETDB1, MAP3K5, HOXD12, HOXB13, MYH2, OGG1, FLII, NPY, NEDD9, SF1,
AURKB, TNFRSF12A, SLC22A3, GPAT2, ALDH1A1, FARP1, CXCR6, TRPV4, RPL22, MEN1, SPHKAP, HAND2, SUB1, DLG2, HS3ST5, TRIM59, PIK3CD, FLT1, TGFA, BAG1, MMP13, EHD1, PSMD2, PDGFB, MYB,
CD160, ANXA5, SMCP, BOP1, COL11A2, CKS1B, MRC1, MNT, IL34, TRAPPC1, RESF1, HAX1, TIMP2, MMP14, NAV3, RMC1, ESRRA, PRKCD, ING3, FKBP5, ABCC8, ETV4, BZW1, TGFBI, CXCR3,
MAP2K1, DSC1, ELOVL2, RAG1, ATN1, MCC, IGF2BP3, LHPP, BIRC5, GSK3A, NEDD4L, KDR, NEU1, SELL, MPST, GLI1, RRM2B, ERCC3, FOXO3, CSGALNACT1, CD81, DENR, CTNNBIP1, FBXO22, RAD51C,
CFL1, BCL2L1, RPE65, PSMD9, MAGED2, MRPL28, DKK3, PREX2, TLR8, BIRC6, CD38, ARL6IP5, MAPK14, CASP6, EPHB2, MXI1, GSTM1, GLIS3, OTOR, PDCD6, SDCBP, NDUFS6, KISS1, CD3D, OPN1MW2,
ERBB4, SET, IFI27, CCL2, LMLN, CACYBP, BUB1B, VIM, IFI30, RBM45, MCL1, IFNA13, ACE, CAMKMT, CD82, PIK3CB, EDAR, FXYD5, SLC1A5, SLC22A16, ILK, PINK1, CDH11, HSPB3, OCA2,
CA5A, HDGF, HM13, TCHP, CCR6, AGO2, RARRES2, RRAS, F3, CD8A, IFNL1, CFB, KDM5C, PDK1, HOXA1, PHLPP1, FOS, LPAR3, XRCC6, TBC1D9, ARF6, HLA-DOA, PGC, RTL10, MMP3,
CDK11A, ISYNA1, SMPD1, JAK2, NF2, MT1A, KDM4B, NCR1, RRM1, CBLL2, SELENOK, FOXC1, CD40, LRP1B, NME1-NME2, CD58, MAP3K8, XPA, MXD1, TMED5, DNAJC2, FSCN1, BCL3, PLA2G4A, NFKB2,
SYBU, LIN28B, MYL9, MICU1, CDT1, AFM, TCF3, CDKN1C, METTL3, ADAM15, PCLAF, PDE4A, CDCP1, EPHB4, SUV39H1, CEP350, CLPTM1, POU5F1, HAS3, TMED7, TLR1, SMN2, PHLDA1, ENTPD1, SF3B6,
SDC1, SNIP1, RHOA, EIF4A2, RBM3, RMDN1, OVOL2, MT1E, SRA1, SOCS3, NR4A1, SEMA4D, TNF, CLDN11, CA9, PTPRA, VPS41, ACP1, PLAA, ABI2, KCNIP3, TRIM24, CENPS, RGPD2, TLE1,
INO80, KLF3, TACR1, STAG3, NLRP1, DDX53, SIRT3, COMMD3-BMI1, RECK, CFDP1, VCAM1, FCRLA, AXIN1, MED27, MYO6, DNALI1, FERMT2, FLT4, FHOD1, MYSM1, RALY, IL23R, HERC2, KDM6A, CASC3,
CD40LG, HTRA2, S100A7, PYCARD, ANXA9, CASP3, TRPM2, CDK11B, MSX1, TERT, IFITM3, MAPK6, U2AF2, CCNH, FGF18, PCYT1A, LILRB1, CDK15, FOXN3, GLO1, KCTD12, LGMN, SGK3, SLC2A1, PSD4,
TYR, LSP1, SPRY4, LRP8, EIF4A1, BRIP1, BAX, STX17, CTTN, RPL8, LDHA, NDN, MAK16, NR4A2, DDC, CLNS1A, DIDO1, RBP1, PCNA, ARPC1B, ITGA11, SHCBP1, ITGAE, NFATC1, CREM,
KHSRP, MAGI2, MCM3, SOX9, SMIM10L2A, PLEKHM3, MINDY4, ESR1, RET, RPE, SUGCT, SLC27A1, TTC12, MIB1, FHIP2A, WNK1, HSP90AA1, EPAS1, SIRT5, PLAAT4, ATP2B4, TSC2, WDR20, RAPGEF5, COASY,
NPPA, HNRNPD, POLN, TES, TLR7, KMT2B, GJA1, ALDH1A3, MYO10, CASP2, MSH3, ZNF35, SMN1, NHERF1, DKC1, NES, MAGEA6, IGF1R, MARK1, WNT1, GGTLC1, TRPM1, CDX2, POLDIP2, CUL1,
CHST10, ITGA4, TLK1, OSR1, BRCA1, GORASP1, CYP24A1, BDNF, DNAH8, TWIST1, GTF2H2, MEIS1, TREM2, NR3C1, CCDC8, CTSB, PMS1, PANX1, STIM2, RPS6, CEACAM3, ISG15, HNF4A, ICAM1, KIF23,
KRAS, GABPA, TBP, NTF4, DLL3, ORAI1, GTF2H3, MKNK1, GOSR1, CHRM3, TMSB10, MAP3K13, CD2AP, ASNS, HSPA5, IDH1, PLA1A, PFKFB3, NONO, IL27, RAP1GAP, TRRAP, PLEKHA5, TP53AIP1, SNAP25,
PLXND1, CDC6, ROR2, OAS1, WLS, COPS5, TNFAIP8, WEE1, SRGAP2, CDC42, ZNF438, PCSK9, SCG2, CACNA1A, FLT3LG, GSTO1, NCR3LG1, GPNMB, CSDE1, ROS1, MFN2, GSTM2, EBF3, IL18, ADGRG1,
STAT6, MBP, LTA, MME, PSAT1, CRYZ, CD14, RPS6KA1, PRIMA1, BAP1, CD80, NGF, MAP3K12, SFRP5, PDCD1, DHCR24, SFPQ, ICMT, HELB, NT5C2, GAS1, HSD11B1, BHLHE40, PRAME, PDIK1L,
TXN, TMEM45B, MOGS, FRS2, GMPR, NACC1, PBX2, SPATA33, PPM1D, PDCD4, HYOU1, BAG3, RAB5A, CNTNAP5, SQSTM1, PTGS2, LPA, CST6, UBE2B, GAPDH, STK33, IDUA, ALX1, NCOA3, HIF1A,
GNAS, TMED7-TICAM2, DDX11, TNFRSF19, CCKBR, F2R, ACTRT1, ITGA2B, GDF15, IL23A, RHO, ARHGAP24, AOC3, NEK2, WNT3A, RNASE4, BASP1, PYGM, PAM, MMP25, GSTK1, BPNT2, RASAL1, DLEC1, ADORA2A,
JUN, SIX1, IRF9, OPRM1, DDB1, UBXN11, GAGE5, EPOR, AURKA, PLAG1, BAD, SLC39A6, NGLY1, PPARGC1A, VIT, UVRAG, NOTCH2, MAT2B, PAPPA, POLH, TMEM31, PRDM16, PPARG, SULF1, MPL,
TEAD1, CIC, ANGPTL4, FPR1, PHLPP2, ERN1, MIB2, STC1, TNS4, TBC1D16, LVRN, MAPT, MAD1L1, PNPLA2, CDKL1, SEMA3E, IL1RN, H2AX, ZBTB16, GLB1, SMARCB1, CD59, ZNRD2, NHS, IL17RC,
RANBP3, HSD11B2, MT-CYB, TBK1, SCIN, ID1, POU2F1, MMP8, NOX1, RGS6, DTL, PKMYT1, E2F1, SPHK1, LUM, CLEC10A, INPP5D, MMP7, QPCT, CTBP1, KIF20A, TSACC, TMEM132D, USP6NL, PTPN11,
UGT2B10, ITGAV, FOXD1, TP53INP2, ITGAM, SSX4, SLC25A3, CCR4, MPC2, UBD, KLRK1, DDX3X, NUTM1, METTL4, PRKD3, SERPINB3, ASXL1, PRKN, FOXO4, REC8, FGFR3, SOCS2, FLACC1, SPARC, GPR42,
ADRA2B, CMAS, SPEN, S100B, YBX1, APLF, DKK2, APEX1, KLRB1, ARMC9, MAGEC2, OSMR, TRPC1, ZYX, ZDHHC2, SMARCA1, SCD5, AIRE, RALBP1, NCOA5, TEK, LYPLA1, CALM3, BANP, DDX43,
TIGIT, NDUFS7, HAVCR1, CCDC88C, DCBLD1, PAH, F2RL3, MPPE1, ARL11, RAP1A, PTN, DAB2IP, PAX4, RHOB, CYP27B1, NXT1, LZTS1, PLA2G2A, MCM2, RTN4R, RASA1, MAGEC1, CCDC6, ERBB2, GATA3,
ARID2, EMP2, IRS4, RBP2, SOX18, PLCB2, AMBRA1, RXRA, CTSD, EBP, RPSA, KARS1, PDIA3, NR0B2, MED1, UBE2N, GPC3, FMR1, TRIP4, EGR1, GRK7, TSGA10, PIWIL1, HOXA11, ESCO1,
TIE1, NUP62, CHEK2, GYPA, RPL17, MLH1, LPAR5, KHDRBS2, SMAD2, ASXL2, RICTOR, ROCK2, GHR, ARHGEF5, SPP2, COX8A, FASN, CXCL14, BAGE, BNIP3, GNRHR, TRAF3IP3, MED19, CNOT9, CASP9,
HAL, SCNN1D, TFE3, PLIN2, NBN, FCGR2B, ZHX2, AHR, TINAGL1, NQO1, MX1, NCOA6, FOXM1, PROM1, JAKMIP2, UHRF1, ZFAND2A, TNFSF4, IQGAP1, SOX4, MST1, SPANXD, LTA4H, MICAL1, BCL6,
ECM1, SPANXA1, MAGED1, RASGRP3, HEXIM1, CPA3, VPS51, CFLAR, TERF2, FTL, HACE1, MRGPRX1, IL20RA, CDK2AP2, VDAC1, SMIM10L2B, KRT15, CD24, MERTK, FGF5, STAT5A, MAGI1, HP, LMO1, COL9A3,
NFE2L2, POU4F1, RGS5, CMA1, PIK3R3, PAK1, ROCK1, MELTF, SPRY2, SLC16A1, ALOX12, HLA-F, CCR7, MAGEA2B, VEGFC, PTCH1, BCAP31, AXIN2, AADAC, SIRT2, FXR1, MTOR, PSMB6, DCC, CEP85L,
SYT4, FGF2, GAGE1, GBP5, IL6ST, COL18A1, PLEC, GPR143, FGFR2, AKT1, ANTXR1, RAB3GAP1, FOXC2, ELP5, FZD7, CCL16, LGALS3, ERAP1, POTEF, PPP1R14A, RNF128, PLAU, CYSLTR2, LONP1, MMP11,
FCGR3B, HPGDS, TLR4, CDK2, DGKI, GTF2H5, AKT1S1, ANXA2, MAPK8, NAT9, HMGCL, SERPINA1, TPX2, HCRT, IGF1, TRIB3, PEBP1, PTER, MLLT10, CDC7, CCR2, SRY, IKBKB, SOX5, S100A4,
SKP2, RIT1, CAP2, BID, PHF19, CCR5, SPZ1, ATP6V0D2, EXO5, PTP4A3, KMT5A, CUX1, SSR2, MMP1, CD70, IL20RB, PRTN3, THY1, NPAS2, USO1, DTX3L, RBX1, PSMD11, SEC16A, RPP14,
HLA-E, FLI1, OLIG2, MTSS1, PEG10, SKIL, CD151, PLEK, ING4, CMKLR1, NDRG1, ATOX1, BTRC, PELI1, CPEB4, TRPM3, FLT3, SPANXC, HMOX1, FN1, FUNDC2, RABGAP1L, PSMB8, GAGE4, CXCL6,
THBS1, MAP2K2, FAT1, PTH, PLXNB1, MLANA, PLCB4, MRGPRX4, RIPK1, BRAF, ANXA7, CDH7, KEAP1, NRP1, SOS1, ELAVL1, GAPDHS, DHFR, OVOL1, FOXO1, TMSB4X, THBS2, BCL2L11, SIRT6, MATN1,
KIR2DL3, CBX7, EDNRA, USP9X, AHNAK, LRIT1, POSTN, CAV1, LYVE1, CTH, ATM, UBE2C, SNRPD1, NME1, TAGLN, B4GALNT1, FNDC3B, PLAT, DOCK10, VEGFA, MCAM, ACVRL1, DCTN5, FBRSL1, PRDX2,
TNFRSF18, GSTP1, MSN, NRP2, PXN, USP27X, HPRT1, JUND, MST1R, GSN, PPA1, PIP4K2A, SUZ12, GDF6, FST, NOS2, ILF3, SMAD4, PITX1, STK3, MAPK7, TFPI, AMFR, PLXNA2, PDE4D,
ZCCHC10, GNA14, RASSF8, HSPA1A, LOC101060233, PIM3, SEC23A, NUCB2, PPP2R1A, AQP4, CDKN2A, EIF2AK2, EIF3D, SST, DERA, HLA-A, VASH1, PAEP, AGER, DSG2, PLK4, CXCR2, MICA, GOT1, MPEG1,
TIMP1, TPM3, BIRC2, ARL5B, RASSF7, NOX4, IL15RA, CLDN4, MAP3K9, LTBP2, DPP4, IGFBP4, GPRC6A, FBLN1, MMP2, TAC4, NEURL1, FOLR2, MMP12, PDHB, GABRA3, ITGA6, KIDINS220, EYA1, COL7A1,
NTRK1, MBTPS2, VPS18, KDM1A, MAGEA3, MRGPRX3, SNAPC5, KDM5B, EIF2AK4, CD47, ICOS, SGMS1, SERPINA3, IGF2, ANGPTL1, IAPP, CANX, TBX1, STAMBP, EDEM1, MAFF, RREB1, GADL1, CIB1, SYF2,
TAS2R38, CASP8, HINT1, TIAM1, CDK9, TXN2, MARK2, ALLC, TSPAN8, MBTPS1, UNC5C, HNRNPK, PTPN1, PMP2, CASP4, YY1, CASR, NFKB1, NFATC2, CDH2, NOD2, PGLYRP1, DNAJC15, IRF8, CILK1,
BRD2, SEMA6A, CDKN2B, REN, SMUG1, HOXD13, MFAP1, GFAP, GPAM, PRKACG, KLK3, TLR3, PC, TFAP2C, ACD, CXCL16, EEF1A1, CHGA, HAVCR2, ABCB8, MMRN1, FUT2, MIA3, MAGEL2, FAS,
GGT1, WHR1, SLC33A1, JAG1, IFNA17, GPS2, DEF8, CTSK, SOX11, CMPK1, ARTN, GRK1, PNPT1, CDH3, MFSD12, CHI3L1, AICDA, INTS2, RND3, PIAS2, TNFSF14, OSM, VANGL2, PPP1R3B, CSF3R,
CXCL10, MAP3K7, LLGL1, TFRC, CD68, ITGB2, HSPA9, IGF2R, ALCAM, PERP, MCHR1, XIAP, AR, USP13, CITED1, NT5DC1, PRDX6, SEC23B, ELP6, IL32, SREBF1, NRAS, CCL22, CTAG1A, INHBA,
LARP6, SPRED1, GEMIN4, HDAC1, EDN1, MT-CO2, TCL1A, FAT4, HDC, TRIP13, CXCL1, PAGE5, LTBR, TFPI2, THRB, CAT, PTPRF, CKAP4, TTK, IFNL3, NOS1, MYC, CD34, ERCC6, GEM,
CCND1, CD83, LAMTOR2, NPEPPS, DEK, TRAF6, PPP2R3B, ADAM12, BCAR1, SPIN1, C1QA, TUG1, NR1I2, KLK7, C5AR1, AANAT, RACGAP1, IL4R, MUC1, DDIT3, SSX2, ELP1, TP63, WNT2, MVD,
OCM, FOXP3, AREG, SHC1, GPR151, RAG2, LGALS7B, IDH2, CNNM1, NNMT, LAG3, ZFP36L2, PMS2, IGFBP2, MTA1, RGS7, BST2, AIFM1, NFKBIA, TET2, ZNF23, AGT, BRMS1L, SMARCA4, MACC1,
ERCC1, PEG3, CDH17, HSPB1, PPARA, APRT, TNFRSF10C, RAD51B, CAMP, CNKSR3, MAP2, TAPBP, PLK1, RASD1, GSTT1, APIP, PALB2, MYCN, RUNX3, TARDBP, MBD2, AHSA1, EBI3, CTLA4, NR1H2,
AQP3, ARL6IP1, KNL1, FZD10, ITCH, REST, CD274, NUS1, CSMD2, DRD2, ASF1A, CCL25, ITGAL, MCM7, LAMP3, EGLN2, CSF2, DES, H2AZ1, CTNND1, PCDHB8, HOXA9, PDE1A, ETFA, RAC1,
TPCN2, MRE11, CD9, EIF1AX, IFNA1, BAG4, CSF3, IL25, LOC100996521, RAD51AP1, NOX5, MRPL49, ALDH3A1, KLRC4-KLRK1, SIPA1, TYMP, CNN1, ARHGAP22, PRMT1, PIK3R1, FABP3, PDSS2, GDE1, TAL1, SNW1,
TICAM2, GRIN2A, ZC3H12A, BSG, IL13, WDR46, CSF1R, RHOC, VCAN, GTSE1, GC, TBX3, RASSF2, DUSP4, SLPI, ERBB3, PYCR1, S100A1, NCAPG, DOCK3, PSMD10, PPARD, AQP1, HMGB1, ITIH4,
INCENP, SOX6, SCARB1, TCF21, PRMT5, WDR26, SLC24A5, XRCC3, PTPRD, NOS3, GALNT3, EZR, RCVRN, SH3PXD2A, NCOA1, NFAT5, GPX3, CXCR1, M6PR, EGR3, CD163, RYR2, ARHGDIB, EPHX3, FUT4,
DSG1, SAC3D1, RELA, PTK2, PTPA, MAGEH1, CD27, APOBEC3B, CDKN2D, RPL5, CMPK2, IFIH1, RAB7A, PLEK2, MAML2, MYD88, DAPK2, VEGFB, ARL2, PBX3, TRPV2, BECN1, DIAPH1, CA13, DNAJC1,
TSHZ1, RNF44
